Organism: Homo sapiens
Source: Enrichr library DisGeNET
Set type: genes associated with a disease
Resource: https://www.disgenet.org

Genes (86):
ZBTB20, LHCGR, POLR3B, CYP17A1, VAMP7, KISS1R, IL17RD, LEPR, FMR1, CGA, PROKR2, WWOX, SMCHD1, CGB5, HS6ST1, MEN1, FEZF1, WT1, PTEN, RBM28, HSD17B3, INHA, KISS1, LHB, HTC2,
INSR, NSMF, FGFR1, GATA4, PNPLA6, ANOS1, NR5A1, NR0B1, CYP21A2, PRL, FLRT3, VEGFA, PROK2, ZFPM2, AIP, CDH23, GNRHR, HSD3B2, GNRH1, SPRY4, IS1, CYP19A1, RNF216, LEP, HOXD10,
TACR3, HFE, CGB8, CYP11A1, SEMA3E, PARPBP, LAS1L, SRY, RSPO1, AKT2, AKT1, KIT, BRCA2, SOX9, MECP2, FGF17, DMRT3, AXL, PHF6, CGB3, FGF8, ALMS1, SRA1, HDAC8, SHBG,
ITGA3, STK11, AR, DUSP6, MAP3K1, TP63, PIK3CA, WDR11, CCDC141, TAC3, CHD7

Set: Gynecomastia
